heparan sulfate N-acetylglucosaminyltransferase activity
Homo sapiens, Gene Ontology annotations

Catalysis of the reaction: UDP-N-acetyl-D-glucosamine + heparan sulfate = UDP + (N-acetyl-D-glucosaminyl)-heparan sulfate.

Identifier: GO:0042328
Synonyms: heparan sulphate N-acetylglucosaminyltransferase activity
Parent terms: is a acetylglucosaminyltransferase activity
Aspect: molecular function
Evidence codes: NAS non-traceable author statement

Genes annotated directly (2):
- EXT2 (exostosin glycosyltransferase 2): enables, NAS PMID:12907669
- EXT1 (exostosin glycosyltransferase 1): enables, NAS PMID:12907669
